microRNA: cfa-miR-370
Species: Canis lupus familiaris
Database: miRDB v6.0
Method: targets predicted by MirTarget, scored from 50 to 100; a score above 80 is most likely real

Predicted targets, score 80 to 90 (23):
GARRE1, SEC22C, TMEM156, SLC24A4, CHD2, LYRM1, TRIM55, ATXN7L3, TM9SF4, SH3PXD2A, GPAT3, SPTSSB, HIBADH, ZC3H7B, AGAP1, ZCCHC17, RFX7, C9H9orf78, GPD1, SRSF6, SLC25A10, GGA1, MANSC1

Predicted targets, score 90 to 100 (6):
SPRTN, NKAPL, BAG4, SMAD1, INO80, CTNNAL1

Transcript models since retired from RefSeq, score 80 or more (53):
- XM_005639792
- XM_014117911
- XM_005625595
- XM_014112822
- XM_014114753
- XM_014115630
- XM_014115628
- XM_005637140
- XM_014116922
- XM_014117912
- XM_014117216
- XM_014118843
- XM_005621673
- XM_014116796
- XM_014107525
- XM_014117164
- XM_014117215
- XM_014119614
- XM_014117217
- XM_854475
- XM_014112821
- XM_014120000
- XM_014111078
- XM_014108009
- XM_014109582
- XM_014107340
- XM_003639977
- XM_014108912
- XM_014114577
- XM_005636942
- XM_014111077
- XM_014121822
- XM_014117910
- XM_014119613
- XM_862253
- XM_005635913
- XM_014112823
- XM_014109966
- XM_014108913
- XM_014107660
- XM_005635909
- XM_005618899
- XM_005627769
- XM_005618898
- XM_014121790
- XM_005625518
- XM_014121346
- XM_014116795
- XM_014115629
- XM_014107125
- XM_005635912
- XM_005625519
- XM_014112820
